# neutral lipid biosynthetic process

Organism: Homo sapiens
Source: Harmonizome dataset GO Biological Process Annotations 2015
Set type: biological process

The chemical reactions and pathways resulting in the formation of neutral lipids, lipids only soluble in solvents of very low polarity. (Gene Ontology, GO_0046460)

Genes (44):
ACACA ACLY ACSL1 ACSL4 ACSL5 ACSL6 AGPAT1 AGPAT2 AGPAT3 AGPAT4 AGPAT5 ANG DGAT1 DGAT2 ELOVL1 ELOVL2 ELOVL3 ELOVL4 ELOVL5 ELOVL6 ELOVL7 FASN GK GPAM GPAT2
GPAT3 GPAT4 GPD1 GPD1L HSD17B12 LCLAT1 LPCAT1 LPCAT4 LPIN1 LPIN2 LPIN3 LPL MOGAT1 MOGAT2 MOGAT3 PLCE1 PNPLA3 SLC25A1 TECR

Link: http://amigo.geneontology.org/amigo/term/GO:0046460
